Organism: Homo sapiens
Source: Harmonizome dataset HMDB Metabolites of Enzymes
Set type: metabolite
Association: protein-metabolite associations by manual literature curation
Measurement: association by literature curation

Genes (34):
- APOA1 (apolipoprotein A1)
- APOA4 (apolipoprotein A4)
- APOA5 (apolipoprotein A5)
- APOB (apolipoprotein B)
- APOC3 (apolipoprotein C3)
- APOE (apolipoprotein E)
- CD36 (CD36 molecule (CD36 blood group))
- CEL (carboxyl ester lipase)
- CES1 (carboxylesterase 1)
- CETP (cholesteryl ester transfer protein)
- CPT1A (carnitine palmitoyltransferase 1A)
- CPT1B (carnitine palmitoyltransferase 1B)
- CPT2 (carnitine palmitoyltransferase 2)
- DGAT1 (diacylglycerol O-acyltransferase 1)
- DGAT2 (diacylglycerol O-acyltransferase 2)
- LIPA (lipase A, lysosomal acid type)
- LIPC (lipase C, hepatic type)
- LIPE (lipase E, hormone sensitive type)
- LIPF (lipase F, gastric type)
- LIPG (lipase G, endothelial type)
- LPL (lipoprotein lipase)
- MGLL (monoglyceride lipase)
- MOGAT1 (monoacylglycerol O-acyltransferase 1)
- MOGAT2 (monoacylglycerol O-acyltransferase 2)
- MOGAT3 (monoacylglycerol O-acyltransferase 3)
- MTTP (microsomal triglyceride transfer protein)
- P4HB (prolyl 4-hydroxylase subunit beta)
- PLB1 (phospholipase B1)
- PNLIP (pancreatic lipase)
- PNLIPRP1 (pancreatic lipase related protein 1)
- PNLIPRP2 (pancreatic lipase related protein 2 (gene/pseudogene))
- PNPLA3 (patatin like domain 3, 1-acylglycerol-3-phosphate O-acyltransferase)
- PNPLA4 (patatin like domain 4, phospholipase and triacylglycerol lipase)
- SLC27A1 (solute carrier family 27 member 1)

Set: TG(22:0/22:6(4Z,7Z,10Z,13Z,16Z,19Z)/22:4(7Z,10Z,13Z,16Z))
Link: http://www.hmdb.ca/metabolites/HMDB46972
